# kinase activity

Organism: Candida tropicalis MYA-3404
Source: Gene Ontology annotations
Aspect: molecular function
Evidence codes: IEA electronic annotation

Catalysis of the transfer of a phosphate group, usually from ATP, to a substrate molecule.

Genes annotated directly: enables, IEA (9):
- CTRG_04811 (putative uridine kinase)
- URK1 (uridine kinase)
- CTRG_01587 (gluconokinase)
- GAL1 (galactokinase)
- KCS1 (inositol polyphosphate kinase)
- ERG12 (mevalonate kinase)
- CTRG_04862 (uncharacterized protein)
- CTRG_02511 (bifunctional choline kinase/ethanolamine kinase)
- AFL1 (inositol polyphosphate kinase)

Further genes annotated to more specific terms (160):
ADK1, ADO1, AKL1, ARG5,6, ARO1, ATG1, BCK1, BUB1, BUD16, CAK1, CBK1, CCN1, CDC15, CDC28, CDC5, CDC6, CDC7, CEK1, CEK2, CHK1, CKA1, CKA2, CLA4, CLG1, CLN3,
CMK1, CMK2, CRK1, CSK1, CST20, CTRG_00022, CTRG_00048, CTRG_00387, CTRG_00651, CTRG_00724, CTRG_00903, CTRG_01283, CTRG_01589, CTRG_01702, CTRG_01703, CTRG_01819, CTRG_01834, CTRG_01908, CTRG_01951, CTRG_02249, CTRG_02355, CTRG_02406, CTRG_02649, CTRG_02770, CTRG_02790,
CTRG_02793, CTRG_02862, CTRG_02913, CTRG_02916, CTRG_03167, CTRG_03316, CTRG_03439, CTRG_03468, CTRG_03523, CTRG_03949, CTRG_04016, CTRG_04080, CTRG_04092, CTRG_04174, CTRG_04213, CTRG_04253, CTRG_04262, CTRG_04272, CTRG_04481, CTRG_04535, CTRG_04564, CTRG_04637, CTRG_04957, CTRG_05043, CTRG_05504,
CTRG_05553, CTRG_06062, CTRG_06121, CTRG_06238, DAK2, DBF2, DBF4, DUN1, FUN31, GCN2, GIN4, GLK1, GUK1, GUT1, HGC1, HOG1, HOM3, HRK1, HRR25, HSL1, HST7, HXK1, HXK2, IME2, IPK1,
IPK2, IPL1, IRE1, KIC1, KIN2, KIN3, KNS1, KSP1, LCB4, LIG1, MEC1, MET14, MKC1, MKK2, MOB2, MPS1, MSS4, NIK1, NPR1, PAN3, PBS2, PFK1, PFK2, PFK26, PGK1,
PHO85, PIKA, PKC1, PKH3, POS5, PRK1, PRO1, PRR2, PTK2, RAD53, RBK1, RCK2, RIM11, RIM15, RIO2, SCH9, SHA3, SLN1, SNF1, SSK2, SSN3, STE11, SWE1, TEL1, THI20,
THI6, THR1, TPK1, TPK2, URA6, VPS15, VPS34, YAK1, YCK2, YNK1

Identifier: GO:0016301
Synonyms: phosphokinase activity
Parent terms: is a transferase activity, transferring phosphorus-containing groups
Child terms with annotated genes: lipid kinase activity (6); NAD+ kinase activity (2); acetylglutamate kinase activity (1); adenylylsulfate kinase activity (1); dephospho-CoA kinase activity (1); glycerol kinase activity (1); glycerone kinase activity (1); hydroxyethylthiazole kinase activity (1); mevalonate kinase activity (1); pantothenate kinase activity (1); phosphoglycerate kinase activity (1); protein kinase activity (117); shikimate kinase activity (2); pyridoxal kinase activity (2); riboflavin kinase activity (1); phosphomethylpyrimidine kinase activity (1); carbohydrate kinase activity (10); amino acid kinase activity (3); nucleobase-containing compound kinase activity (11); ribosylnicotinamide kinase activity (1); inositol phosphate kinase activity (3)
